Organism: Xenopus tropicalis
Source: Alliance of Genome Resources disease annotations
Evidence codes: IEA electronic annotation

Associated genes (2):
- postn (periostin, osteoblast specific factor): implicated via orthology, IEA based on Postn (Mmu)
- qrfpr (pyroglutamylated RFamide peptide receptor): implicated via orthology, IEA based on Qrfpr (Mmu)

Further genes annotated to more specific terms (77):
slc39a8, tbx6, gsk3b, ngf, acan, ngfr, kif7, dnah10, sspo, slc6a9, LOC100491214, aspn, ppp2r3b, trpv4, clec3b, prmt5, fbn1, LOC100491547, yap1, elavl1, fkbp14, elp1, pax7, adamts9, mmp1,
col1a2, mmp13l, adamts4, trpv4l, kl, bdnf, crk, cilp, becn1, col2a1, mbtps1, selenon, dnaaf1, dpy19l1, ptk7, slc26a2, trpv4l.3, hoxc10, fbn2, LOC100489735, srd5a3, gdnf, map1lc3a, nfix, trpv4l.2,
runx3, hoxa11, slc10a7, col9a3, adamts5, inppl1a, col10a1, fos, ccr2, katnb1, LOC100494817, kif6, LOC100485637, timp1, wwtr1, ptpn11, zmynd10, col1a1, pappa, flnb, thbs2, dhrs3, rin2, hif1a, fgfr3,
hoxd10, atg7

Disease: bone structure disease
A bone disease that has material basis in an abnormality in the location or function of the skeletal structure.
Identifier: DOID:0080010
Synonyms: ABNORMAL BONE STRUCTURE
Parent terms: is a bone disease
Child terms with annotated genes: scoliosis (43); bone deterioration disease (31); spondylosis (2); spondylolysis (1); Spinal Curvatures (46)
